# Prostanoid Ligand Receptors

Organism: Homo sapiens
Source: Enrichr library Reactome Pathways 2024
Set type: genes taking part in a curated pathway
Resource: https://reactome.org/download-data

Genes (9):
- PTGER4 (prostaglandin E receptor 4)
- PTGER1 (prostaglandin E receptor 1)
- PTGDR2 (prostaglandin D2 receptor 2)
- PTGDR (prostaglandin D2 receptor)
- PTGER3 (prostaglandin E receptor 3)
- PTGER2 (prostaglandin E receptor 2)
- PTGIR (prostaglandin I2 receptor)
- TBXA2R (thromboxane A2 receptor)
- PTGFR (prostaglandin F receptor)
